abnormal re-entry into mitotic cell cycle after arrest in response to hydroxyurea
Schizosaccharomyces pombe, PomBase single-locus phenotype annotations

A cellular process phenotype in which re-entry into the mitotic cell cycle is abnormal after arrest resulting from hydroxyurea exposure.

Identifier: FYPO:0005189
Synonyms: abnormal re-entry into mitotic cell cycle after arrest in response to HU; abnormal re-entry into mitotic cell cycle after arrest in response to hydroxyurea during vegetative growth; abnormal re-entry into mitotic cell cycle after HU arrest; abnormal re-entry into mitotic cell cycle after hydroxyurea-induced arrest
Parent terms: is a abnormal mitotic cell cycle regulation during cellular response to hydroxyurea

Genes whose perturbation gives this phenotype (3):
- rad3 (ATR checkpoint kinase Rad3): rad3::ura4+ (disruption, Not assayed or wild type, microscopy) PMID:9572736
- rgf1 (RhoGEF family guanine nucleotide exchange factor Rgf1): rgf1delta (deletion, Other) PMID:24478458
- tor1 (TORC2 serine/threonine protein kinase Tor1): tor1delta (deletion, Western blot assay) PMID:19546237
